# Diamond-Blackfan anemia 11

Organism: Danio rerio
Source: Alliance of Genome Resources disease annotations
Evidence codes: IEA electronic annotation

A Diamond-Blackfan anemia that has material basis in heterozygous mutation in the RPL26 gene on chromosome 17p13.1.

Associated genes (1):
- rpl26 (ribosomal protein L26): implicated via orthology, IEA based on RPL26 (Hsa)

Identifier: DOID:0111892
Synonyms: DBA11; RPL26-related Diamond-Blackfan anemia
Parent terms: is a autosomal dominant disease; is a Diamond-Blackfan anemia
